# Hypometric upward saccades

Organism: Homo sapiens
Source: Human Phenotype Ontology gene annotations

Saccadic undershoot of upward saccadic eye movements, i.e., an upward saccadic eye movement that has less than the magnitude that would be required to gain fixation of the object.

Genes with this phenotype in their diseases (1):
- PLA2G6 (phospholipase A2 group VI): autosomal recessive Parkinson disease 14 (OMIM:612953, 1/3)

Identifier: HP:0031833
Parent terms: is a Hypometric saccades
